Gene list: CYB5D2
Species: Homo sapiens
Database: Enrichr library BioPlex 2017
Set type: proteins that physically interact with the named protein or belong to its complex
Resource: http://bioplex.hms.harvard.edu/

Genes (14):
- NAXD (NAD(P)HX dehydratase)
- GRIPAP1 (GRIP1 associated protein 1)
- ABLIM1 (actin binding LIM protein 1)
- NPTXR (neuronal pentraxin receptor)
- AGTRAP (angiotensin II receptor associated protein)
- TNFSF8 (TNF superfamily member 8)
- NPTX1 (neuronal pentraxin 1)
- PTX3 (pentraxin 3)
- PTPRN (protein tyrosine phosphatase receptor type N)
- SLC30A5 (solute carrier family 30 member 5)
- POLDIP3 (DNA polymerase delta interacting protein 3)
- KLHL42 (kelch like family member 42)
- POMK (protein O-mannose kinase)
- NPTX2 (neuronal pentraxin 2)
